Gene set: lncrna
Species: Homo sapiens
Database: Harmonizome dataset GeneRIF Biological Term Annotations
Set type: biological term
Association: gene-biological term associations from literature-supported statements describing functions of genes
Measurement: association by literature curation

Genes (43):
ABALON, ABCB1, ADAMTS9, BCAR4, BCL11A, CCAT1, CCAT2, CDH1, DANCR, DLEU1, DLEU2, DNMT1, E2F1, EED, EZH2, GAS5, H19, HNF1A-AS1, HOTAIR, HULC, IGF2BP1, LINC00963, LINCMD1, MALAT1, MEG3,
MIR1-1, MIR1-2, MIR29A, MYC, NEAT1, NEWENTRY, PABPN1, PRNCR1, RASSF1, SFPQ, SRA1, TARID, TCF21, TINCR, TMPOP2, TP53COR1, UCA1, WFDC21P
